EPAS1 (endothelial PAS domain protein 1)
Homo sapiens, ChEA3 tissue library, fibroblast

Content: genes co-expressed with the factor in samples of this tissue

Co-expressed genes (300):
OSMR, PLXNB2, CNTNAP1, LAMB1, GNS, ADCY6, MAN2B2, KIRREL1, QSOX1, LAMP1, ZC3H7B, RRBP1, LRP1, CHPF2, IGF2R, MAN2B1, ABCC1, TIMP2, TBC1D2B, NDST1, PTPRM, ABCA2, EMILIN1, SLC38A10, GPR107,
CTIF, MGAT4B, LRP10, TGOLN2, MAPKAPK2, LAMC1, ANTXR1, STIM1, ZFAND3, ECE1, ARHGEF2, RAI1, POFUT2, ADGRA2, FAM20C, EVC, NUCB1, SELENON, LAMB2, ATRN, SNX19, GRINA, TP53I11, PXDN, WDTC1,
MAP4, TLN1, RAB11FIP3, CNOT12, MEGF8, KANK2, TNS3, TNRC18, SEC16A, CLIP2, PLXND1, CD99L2, PTK7, FKBP10, DVL3, MYO1C, ARHGAP23, PLBD2, RAB5B, IGFBP4, MRC2, NFE2L1, GALNT2, HSPG2, TNS2,
ABL1, RFTN1, CPD, SVEP1, MINK1, GPC1, TRIM8, ARHGEF25, COL12A1, NID2, ATN1, ISY1-RAB43, ZDHHC5, TFE3, SBNO2, CDC42BPB, SDF4, GABARAPL1, LTBP4, MLLT1, WFS1, SLC12A4, P4HB, PLEKHO2, SYDE1,
RIPOR3, GAA, HEG1, PIP5K1C, G6PD, H6PD, DAB2IP, SNX33, DNAJB2, APP, PARVA, SLC9A1, FLNA, CLSTN1, EPB41L2, GNA12, PLXNA1, LOXL2, EHD2, NAGLU, BCL9L, TBC1D9B, TPCN1, INPPL1, SMPD1,
MBTPS1, LRP5, ARHGEF17, C6orf89, A2M, MMP2, MYH9, MXRA7, WIZ, PDGFRB, LENG8, AP2A1, ANGPTL2, CHPF, RPS6KA2, PCDHGC3, PEA15, PACS1, LZTS2, COL1A1, PCDHGB5, TNFRSF1A, RETSAT, LASP1, SEC61A1,
TMEM127, STAT3, COL16A1, CLIP3, EXT1, UBE2H, ATP2A2, RERE, ANXA6, TTYH3, SKI, SLC35E2B, PIEZO1, LDB1, SUPT6H, CTDSP2, CSF1, PPARD, RAPGEF1, CUEDC1, SLC44A2, CLCN7, ZDHHC8, CYTH3, ZER1,
ZSWIM8, SIRPA, IQSEC1, IRAG1, NRBP2, PTPN21, SLC41A1, TEAD3, SERPINH1, PLEKHM2, MAST2, CIC, ATF6B, GTF2IP4, ATP8B2, ZMIZ2, NLGN2, MGAT1, PLXNA3, PCDHGA4, LTBP3, CALCOCO1, KCTD11, IL4R, CUL7,
DMPK, JCAD, PPP1R12C, BCL2L2, ANKRD52, GNAI2, NOMO2, PITPNM2, AGPAT3, COL4A2, FARP1, ORMDL3, RASA3, THSD4, TMEM184B, EXOC7, PAM, PPP1R9B, COL1A2, EFEMP2, AGRN, NOMO1, CAMTA2, PKD1, GAS6,
PPP1R18, SHC1, RP11-1212A22.1, PRKACA, IGFBP5, SLC39A7, ERAP1, RGP1, MYL9, MAN1B1, RHOQ, CEP170B, HNRNPUL2-BSCL2, NCKAP5L, FBRS, TECPR2, NIBAN2, PLOD1, GPSM1, BAHCC1, CTSZ, MGRN1, ZNF469, CRTAP, TRAM1,
PVR, FHIP2B, MAFK, TEAD1, CD81, C1R, TLE5, CEMIP, ABR, ZCCHC24, TGFBR2, ADAMTS2, ZNF865, TCF21, AP2A2, GBF1, PGAP6, CD248, COL6A3, ARHGEF11, SRC, THBS2, RARA, SCARB2, DCTN1,
OSBPL5, MEF2D, MMP14, PI4KA, CHD3, HLA-E, USP20, RXRA, RAB11FIP5, STC2, EPHX1, CTDSP1, C15orf62, ZBTB47, C1S, ERGIC1, STAT6, SLC39A13, RIC1, PI4K2A, SCYL1, YAP1, B3GNT9, RAB5C, ZDHHC7
